Disease: movement disease
Species: Xenopus tropicalis
Database: Alliance of Genome Resources disease annotations
Description: A brain disease that is characterized by a clinical syndrome of either hyperkinetic movement or hyperkinetic movement unrelated to weakness or spasticity.
Identifier: DOID:480
Synonyms: Dyskinesia Syndrome; dyskinesia syndromes; Etat Marbre; Movement Disorder; Movement Disorders; Movement Disorder Syndrome
Parent terms: is a central nervous system disease; is a brain disease
Child terms with annotated genes: guanidinoacetate methyltransferase deficiency (1); Parkinsonism (389); congenital mirror movement disorder (4); neurodevelopmental disorder with involuntary movements (1); choreatic disease (146); Stiff-Person syndrome (4); extrapyramidal and movement disease (6); Angelman syndrome (3); tic disorder (8); pantothenate kinase-associated neurodegeneration (7); multiple system atrophy (23); dystonia (63); progressive supranuclear palsy (6); Wilson disease (8); Dyskinesias (465)
Further genes annotated only to more specific terms: 805
Evidence codes: IEA electronic annotation

Associated genes (24):
- aspa (aspartoacylase): implicated via orthology, IEA based on Aspa (Rno)
- atp2b3 (ATPase, Ca++ transporting, plasma membrane 3): implicated via orthology, IEA based on Atp2b3 (Rno)
- atrn (attractin): implicated via orthology, IEA based on Atrn (Rno)
- comt (catechol-O-methyltransferase): implicated via orthology, IEA based on Comt (Rno)
- comt.2 (catechol-O-methyltransferase gene 2): implicated via orthology, IEA based on Comt (Rno)
- cplx1 (complexin 1): implicated via orthology, IEA based on Cplx1 (Rno)
- drd2 (dopamine receptor D2): implicated via orthology, IEA based on DRD2 (Hsa)
- drd4 (dopamine receptor D4): implicated via orthology, IEA based on DRD4 (Hsa); IEA based on Drd4 (Rno)
- efnb3 (ephrin B3): implicated via orthology, IEA based on Efnb3 (Mmu)
- gstm1 (glutathione S-transferase mu 1): implicated via orthology, IEA based on GSTM1 (Hsa)
- hcn1 (hyperpolarization activated cyclic nucleotide gated potassium channel 1): implicated via orthology, IEA based on Hcn1 (Rno)
- htr1a (5-hydroxytryptamine (serotonin) receptor 1A, G protein-coupled): implicated via orthology, IEA based on Htr1a (Rno)
- htr1b (5-hydroxytryptamine (serotonin) receptor 1B, G protein-coupled): implicated via orthology, IEA based on Htr1b (Rno)
- jund (jun D proto-oncogene): marker via orthology, IEA based on Jund (Rno)
- LOC100135405 (uncharacterized LOC100135405): implicated via orthology, IEA based on Comt (Rno)
- LOC100490385 (glutathione S-transferase P 1): implicated via orthology, IEA based on GSTP1 (Hsa)
- LOC101730710 (glutathione S-transferase P 1): implicated via orthology, IEA based on GSTP1 (Hsa)
- nr4a1 (nuclear receptor subfamily 4 group A member 1): implicated via orthology, IEA based on Nr4a1 (Rno)
- pde10a (phosphodiesterase 10A): implicated via orthology, IEA based on PDE10A (Hsa)
- penk (proenkephalin): marker via orthology, IEA based on Penk (Rno)
- polg (polymerase (DNA) gamma, catalytic subunit): implicated via orthology, IEA based on POLG (Hsa)
- prkar1b (protein kinase, cAMP-dependent, regulatory subunit type I beta): implicated via orthology, IEA based on Prkar1b (Rno)
- upb1 (ureidopropionase, beta): implicated via orthology, IEA based on UPB1 (Hsa)
- wars2 (tryptophanyl tRNA synthetase 2, mitochondrial): implicated via orthology, IEA based on MSW1 (Sce)
